Organism: Mus musculus
Source: Alliance of Genome Resources disease annotations
Evidence codes: IEA electronic annotation; TAS traceable author statement

Associated genes (1):
- Acad9 (acyl-Coenzyme A dehydrogenase family, member 9): implicated via orthology, IEA based on ACAD9 (Hsa), Egm (Dme) | implicated, TAS (Acad9<tm1c(KOMP)Wtsi>) PMID:34556413

Disease: nuclear type mitochondrial complex I deficiency 20
A nuclear type mitochondrial complex I deficiency characterized by infantile onset of acute metabolic acidosis, hypertrophic cardiomyopathy, and muscle weakness associated with deficiency of mitochondrial complex I activity in muscle, liver, and fibroblasts that has material basis in homozygous or compound heterozygous mutation in the ACAD9 gene on chromosome 3q21.3.
Identifier: DOID:0112072
Synonyms: ACAD9 deficiency; ACAD9-RELATED CONDITION; ACAD9-RELATED DISORDERS; Acyl-CoA dehydrogenase 9 deficiency; deficiency of acyl-CoA dehydrogenase family, member 9; MC1DN20
Parent terms: is a autosomal recessive disease; is a nuclear type mitochondrial complex I deficiency; is a hypertrophic cardiomyopathy; is a Acidoses; is a Muscle Weakness; is a amino acid metabolic disorder
